TG(18:1(11Z)/22:4(7Z,10Z,13Z,16Z)/20:5(5Z,8Z,11Z,14Z,17Z))
Homo sapiens, Harmonizome dataset HMDB Metabolites of Enzymes

Link: http://www.hmdb.ca/metabolites/HMDB49530
Set type: metabolite
Association: protein-metabolite associations by manual literature curation
Measurement: association by literature curation

Genes (34):
- PNLIPRP2 (pancreatic lipase related protein 2 (gene/pseudogene))
- LIPA (lipase A, lysosomal acid type)
- CETP (cholesteryl ester transfer protein)
- APOA1 (apolipoprotein A1)
- LPL (lipoprotein lipase)
- MOGAT3 (monoacylglycerol O-acyltransferase 3)
- APOB (apolipoprotein B)
- PNPLA3 (patatin like domain 3, 1-acylglycerol-3-phosphate O-acyltransferase)
- CPT2 (carnitine palmitoyltransferase 2)
- P4HB (prolyl 4-hydroxylase subunit beta)
- APOA4 (apolipoprotein A4)
- MTTP (microsomal triglyceride transfer protein)
- LIPF (lipase F, gastric type)
- CPT1A (carnitine palmitoyltransferase 1A)
- CD36 (CD36 molecule (CD36 blood group))
- DGAT2 (diacylglycerol O-acyltransferase 2)
- LIPE (lipase E, hormone sensitive type)
- LIPG (lipase G, endothelial type)
- MGLL (monoglyceride lipase)
- MOGAT2 (monoacylglycerol O-acyltransferase 2)
- CEL (carboxyl ester lipase)
- MOGAT1 (monoacylglycerol O-acyltransferase 1)
- PNPLA4 (patatin like domain 4, phospholipase and triacylglycerol lipase)
- PNLIP (pancreatic lipase)
- PNLIPRP1 (pancreatic lipase related protein 1)
- DGAT1 (diacylglycerol O-acyltransferase 1)
- LIPC (lipase C, hepatic type)
- CES1 (carboxylesterase 1)
- PLB1 (phospholipase B1)
- APOA5 (apolipoprotein A5)
- CPT1B (carnitine palmitoyltransferase 1B)
- SLC27A1 (solute carrier family 27 member 1)
- APOE (apolipoprotein E)
- APOC3 (apolipoprotein C3)
